hexose metabolic process
Sus scrofa, Gene Ontology annotations

The chemical reactions and pathways involving a hexose, any monosaccharide with a chain of six carbon atoms in the molecule.

Identifier: GO:0019318
Synonyms: hexose metabolism
Parent terms: is a monosaccharide metabolic process
Child terms with annotated genes: fructose metabolic process (5); fucose metabolic process (3); glucose metabolic process (51); galactose metabolic process (11); mannose metabolic process (8); hexose biosynthetic process (24); hexose catabolic process (23)
Aspect: biological process
Evidence codes: IEA electronic annotation

Genes annotated directly: involved in, IEA (6):
HK3, HK1, HK2, HKDC1, FBP2, GALM

Further genes annotated to more specific terms (70):
- A0A286ZJJ9
- A0A287AHT6
- ADPGK (ADP dependent glucokinase)
- AKR1B1 (aldo-keto reductase family 1 member B)
- ALDOA (aldolase, fructose-bisphosphate A)
- APOD (apolipoprotein D)
- BRAT1 (BRCA1 associated ATM activator 1)
- CBR2 (carbonyl reductase 2)
- CHST1 (carbohydrate sulfotransferase 1)
- CHST15 (carbohydrate sulfotransferase 15)
- CRTC2 (CREB regulated transcription coactivator 2)
- CRY1 (cryptochrome circadian regulator 1)
- DCXR (dicarbonyl and L-xylulose reductase)
- ENO3 (enolase 3)
- FBN1 (fibrillin 1)
- FBN2 (fibrillin 2)
- FBN3 (fibrillin 3)
- FBP1 (fructose-bisphosphatase 1)
- FPGT (fucose-1-phosphate guanylyltransferase)
- FUCA1 (alpha-L-fucosidase 1)
- FUCA2 (alpha-L-fucosidase 2)
- G6PC1 (glucose-6-phosphatase catalytic subunit 1)
- G6PC2 (glucose-6-phosphatase catalytic subunit 2)
- G6PC3 (glucose-6-phosphatase catalytic subunit 3)
- G6PD (glucose-6-phosphate dehydrogenase)
- GALE (UDP-galactose-4-epimerase)
- GALK1 (galactokinase 1)
- GALK2 (galactokinase 2)
- GALT (galactose-1-phosphate uridylyltransferase)
- GAPDH (glyceraldehyde-3-phosphate dehydrogenase)
- GAPDHS (glyceraldehyde-3-phosphate dehydrogenase, spermatogenic)
- GDPGP1 (GDP-D-glucose phosphorylase 1)
- GLB1 (galactosidase beta 1)
- GLB1L (galactosidase beta 1 like)
- GLB1L3 (beta-galactosidase-1-like protein 3)
- GOT1 (glutamic-oxaloacetic transaminase 1)
- GPI (glucose-6-phosphate isomerase)
- H6PD (hexose-6-phosphate dehydrogenase/glucose 1-dehydrogenase)
- I3LVS2
- KCNJ11 (potassium inwardly rectifying channel subfamily J member 11)
- KCNQ1 (potassium voltage-gated channel subfamily Q member 1)
- KHK (ketohexokinase)
- LRP5 (LDL receptor related protein 5)
- MAN2A1 (mannosidase alpha class 2A member 1)
- MAN2A2 (mannosidase alpha class 2A member 2)
- MAN2B1 (mannosidase alpha class 2B member 1)
- MAN2B2 (mannosidase alpha class 2B member 2)
- MAN2C1 (mannosidase alpha class 2C member 1)
- MDH2 (malate dehydrogenase 2)
- MPI (mannose phosphate isomerase)
- OAS1 (2'-5'-oligoadenylate synthetase 1)
- PC (pyruvate carboxylase)
- PCK1 (phosphoenolpyruvate carboxykinase 1)
- PCK2 (phosphoenolpyruvate carboxykinase 2, mitochondrial)
- PFKL (phosphofructokinase, liver type)
- PFKM (phosphofructokinase, muscle)
- PFKP (phosphofructokinase, platelet)
- PGAM1 (phosphoglycerate mutase 1)
- PGK1 (phosphoglycerate kinase 1)
- PGK2 (phosphoglycerate kinase 2)
- PKM (pyruvate kinase M1/2)
- PMM1 (phosphomannomutase 1)
- PPARGC1A (PPARG coactivator 1 alpha)
- RBP4 (retinol binding protein 4)
- SLC25A13 (solute carrier family 25 member 13)
- SLC37A4 (solute carrier family 37 member 4)
- SORD (sorbitol dehydrogenase)
- TFAP2B (transcription factor AP-2 beta)
- TKFC (triokinase and FMN cyclase)
- TPI1 (triosephosphate isomerase 1)
